Organism: Mus musculus
Source: Gene Ontology annotations
Aspect: biological process
Evidence codes: IMP mutant phenotype

Genes annotated directly (1):
- Pparg (peroxisome proliferator activated receptor gamma): involved in, IMP (has input UniProtKB:P41159) PMID:11387233

Further genes annotated to more specific terms (75):
Nmu, Epha5, Stxbp5l, Crhbp, Sirt1, Sytl4, Fam3d, Vsnl1, Pde4c, Drd2, Pde1c, Jagn1, Ffar4, Ndufaf2, Srebf1, Fkbp1b, Psmd9, Inhbb, Uts2, Hdac1, Ptpmt1, Acvr1c, Ppp3ca, Cartpt, Tbc1d1,
Irs1, Mup1, Anxa5, Nmur1, Adra2a, Pim3, Ccn3, Crh, Gnaz, Midn, Pfkl, Mup5, Mup4, Madd, Mtnr1a, Gnao1, Sirt4, Kcnj11, Crhr2, Srrm3, Rptor, Ghsr, Npff, Ucp2, Prkn,
Pde8b, Kalrn, Eny2, Mtnr1b, Mup11, Rest, Ghrl, Foxo1, Klf7, Chga, Hmgcr, Pde3b, Nucb2, Nos1, Mup3, Abcc8, Kcnb1, Ptger3, Kcnj6, Mup2, Ptpn11, Hadh, Kcnq1, Map4k4, Lep

GO term: negative regulation of peptide hormone secretion
Any process that decreases the rate, frequency, or extent of the regulated release of a peptide hormone from secretory granules.
Identifier: GO:0090278
Parent terms: is a negative regulation of peptide secretion; is a negative regulation of hormone secretion; is a regulation of peptide hormone secretion
Regulates: negatively regulates peptide hormone secretion
Child terms with annotated genes: negative regulation of insulin secretion (65); negative regulation of corticotropin secretion (1); negative regulation of growth hormone secretion (4); negative regulation of glucagon secretion (5); negative regulation of somatostatin secretion (2); negative regulation of prolactin secretion (1)
